# DDR2 (discoidin domain receptor tyrosine kinase 2)

Organism: Homo sapiens
Source: KEA3, PhosphoNetworks.rawKSI library
Content: substrates found on protein microarrays (PhosphoNetworks)

Substrates (50):
ABI2, ANKRD1, ANKS1A, ASAP3, CAMKK1, CBL, CHGB, CSRP1, CSRP3, CTTN, DUS2, EIF4A3, EIF4B, GPBP1L1, HCLS1, HLCS, KHDRBS2, LIG1, MAGEA12, MBNL3, MEIS2, MLX, MYRF, NFATC4, NOC2L,
NOL7, OLIG3, PAGE4, PBX2, PINX1, PLG, PPP2R5D, PRKCD, RBM17, RET, RNH1, RXRG, SFMBT1, SNUPN, SSBP4, TERF2IP, TOX, TRIM26, UBE2B, UBXN1, UHMK1, XPA, XRCC4, ZNF428, ZYX
